YARS2 (Homo sapiens): relations recorded in curated interaction databases

YARS2 interacts with AARS2 (BioGRID) [PMID 33961781, 34079125]; ABHD10 (BioGRID) [PMID 33961781]; ABHD11 (BioGRID) [PMID 33961781]; ACAA2 (BioGRID) [PMID 33961781]; ACAD10 (BioGRID) [PMID 33961781]; ACSF2 (BioGRID) [PMID 33961781]; ACSF3 (BioGRID) [PMID 33961781]; ACSM5 (BioGRID) [PMID 33961781]; ADAM12 (BioGRID) [PMID 26344197]; AGTRAP (IntAct/BioGRID) [PMID 32296183]; AIMP1 (BioGRID) [PMID 35831314]; AK4 (BioGRID) [PMID 33961781]; ALDH18A1 (BioGRID) [PMID 33961781]; ALDH4A1 (BioGRID) [PMID 33961781]; AMACR (BioGRID) [PMID 33961781]; ANLN (BioGRID) [PMID 31586073]; APEX1 (BioGRID) [PMID 28986522]; APOBEC3D (IntAct/BioGRID) [PMID 28514442, 33961781]; APOO (BioGRID) [PMID 32877691]; ATOH1 (BioGRID) [PMID 27542412]; ATP5F1B (IntAct) [PMID 28892042]; ATP5F1D (IntAct/BioGRID) [PMID 28514442, 33961781]; ATPAF1 (BioGRID) [PMID 33961781]; ATPAF2 (BioGRID) [PMID 33961781]; AUH (BioGRID) [PMID 32877691].
YARS2 interacts with BCKDHA (BioGRID) [PMID 33961781]; BCKDK (BioGRID) [PMID 33961781]; BIRC3 (BioGRID) [PMID 30948266]; BMI1 (BioGRID) [PMID 24457600]; C1QBP (IntAct) [PMID 28892042]; CAND1 (IntAct/BioGRID) [PMID 21145461]; CAPN3 (BioGRID) [PMID 26344197]; CAPZB (BioGRID) [PMID 35271311]; CDC20 (IntAct/BioGRID) [PMID 17353931, 28514442, 33961781]; CDC42 (BioGRID) [PMID 31871319]; CDK5RAP1 (BioGRID) [PMID 33961781]; CFTR (IntAct) [PMID 36012204]; CHDH (BioGRID) [PMID 33961781]; CIRBP (IntAct/BioGRID) [PMID 28514442, 33961781]; CISD3 (BioGRID) [PMID 27499296]; CIT (BioGRID) [PMID 31586073]; CLPP (BioGRID) [PMID 32628020]; CLPX (BioGRID) [PMID 33961781]; CNTRL (IntAct/BioGRID) [PMID 26638075]; COQ8B (BioGRID) [PMID 33961781]; COQ9 (BioGRID) [PMID 33961781]; COX8A (BioGRID) [PMID 34079125]; CPS1 (BioGRID) [PMID 33961781]; CPT2 (BioGRID) [PMID 33961781]; CRAT (BioGRID) [PMID 33961781].
YARS2 interacts with CS (BioGRID) [PMID 34079125]; CSNK2A2 (BioGRID) [PMID 35271311]; CUL3 (IntAct/BioGRID) [PMID 21145461]; CYP24A1 (BioGRID) [PMID 33961781]; D2HGDH (BioGRID) [PMID 33961781]; DARS2 (BioGRID) [PMID 33961781]; DDRGK1 (BioGRID) [PMID 22939629]; DDX28 (IntAct/BioGRID) [PMID 28514442, 28892042, 33961781]; DGLUCY (BioGRID) [PMID 33961781]; DLAT (IntAct) [PMID 28892042]; DLD (IntAct) [PMID 28892042]; DLST (IntAct) [PMID 28892042]; EARS2 (BioGRID) [PMID 33961781]; ECHS1 (BioGRID) [PMID 31536960]; EFTUD2 (BioGRID) [PMID 28515276]; ERAL1 (IntAct/BioGRID) [PMID 28892042, 33961781]; ETHE1 (BioGRID) [PMID 31536960]; EXD2 (BioGRID) [PMID 32877691]; FAHD1 (BioGRID) [PMID 33961781]; FAM120A (BioGRID) [PMID 33961781]; FAM9B (IntAct/BioGRID) [PMID 25416956]; FASTKD2 (IntAct/BioGRID) [PMID 28514442, 28892042, 33961781]; FASTKD5 (BioGRID) [PMID 33961781]; FBF1 (IntAct/BioGRID) [PMID 26638075]; FECH (BioGRID) [PMID 33961781].
YARS2 interacts with FH (BioGRID) [PMID 31536960]; GADD45GIP1 (BioGRID) [PMID 33961781]; GATB (BioGRID) [PMID 33961781]; GATD3 (BioGRID) [PMID 32877691]; GFM1 (BioGRID) [PMID 33961781]; GFM2 (BioGRID) [PMID 33961781]; GLS (BioGRID) [PMID 33961781]; GRSF1 (BioGRID) [PMID 29395067]; GSTK1 (BioGRID) [PMID 33961781]; GTPBP10 (BioGRID) [PMID 33961781]; GTPBP3 (BioGRID) [PMID 33961781]; GTPBP6 (BioGRID) [PMID 33961781]; GUF1 (BioGRID) [PMID 33961781]; HADHA (IntAct) [PMID 28892042]; HDHD5 (BioGRID) [PMID 33961781]; HNF4A (BIND) [PMID 14988562]; HNRNPA1 (IntAct/BioGRID) [PMID 26186194, 28514442, 33961781]; HNRNPCL1 (BioGRID) [PMID 33961781]; HNRNPDL (IntAct/BioGRID) [PMID 26186194, 28514442, 33961781]; HNRNPK (IntAct/BioGRID) [PMID 28514442, 33961781]; HNRNPU (BioGRID) [PMID 33961781]; HSCB (IntAct/BioGRID) [PMID 28380382]; HSPA5 (IntAct) [PMID 28892042]; HSPA8 (BioGRID) [PMID 32687490]; HSPA9 (IntAct) [PMID 28892042].
YARS2 interacts with HSPD1 (IntAct/BioGRID) [PMID 28514442, 28892042, 29568061, 33961781]; IARS2 (BioGRID) [PMID 33961781]; IDH3G (BioGRID) [PMID 33961781]; IGF2BP3 (BioGRID) [PMID 33961781]; ISCA1 (BioGRID) [PMID 33961781]; IVD (BioGRID) [PMID 33961781]; JUN (IntAct) [PMID 25609649]; KIAA1671 (BioGRID) [PMID 35831314]; KIF23 (BioGRID) [PMID 31586073]; KLHL2 (IntAct/BioGRID) [PMID 28514442, 33961781]; L2HGDH (BioGRID) [PMID 33961781]; LARS2 (BioGRID) [PMID 33961781]; LMNA (BioGRID) [PMID 32344865]; LRPPRC (IntAct/BioGRID) [PMID 28892042, 32877691]; LRRK2 (IntAct) [PMID 31046837]; LYRM2 (IntAct/BioGRID) [PMID 28514442, 33961781]; MALSU1 (IntAct/BioGRID) [PMID 28892042, 33961781]; MAP7 (BioGRID) [PMID 33961781]; MCAT (IntAct/BioGRID) [PMID 28892042, 33961781]; MCCC1 (BioGRID) [PMID 33961781]; MDH2 (BioGRID) [PMID 32877691]; METTL15 (BioGRID) [PMID 33961781]; METTL17 (BioGRID) [PMID 32877691]; MGST3 (IntAct) [PMID 29568061]; MIEF1 (IntAct) [PMID 28892042].
YARS2 interacts with MIPEP (BioGRID) [PMID 33961781]; MLLT1 (IntAct/BioGRID) [PMID 30021884]; MMUT (BioGRID) [PMID 33961781]; MOB2 (BioGRID) [PMID 35831314]; MRM1 (IntAct/BioGRID) [PMID 28514442, 29568061, 33961781]; MRM2 (BioGRID) [PMID 33961781]; MRM3 (IntAct) [PMID 28892042]; MRPL10 (BioGRID) [PMID 33961781]; MRPL12 (IntAct/BioGRID) [PMID 28514442, 33961781]; MRPL13 (BioGRID) [PMID 33961781]; MRPL16 (BioGRID) [PMID 33961781]; MRPL2 (BioGRID) [PMID 33961781]; MRPL30 (BioGRID) [PMID 33961781]; MRPL39 (IntAct/BioGRID) [PMID 26186194, 28514442, 33961781]; MRPL4 (IntAct/BioGRID) [PMID 26186194, 28514442, 33961781]; MRPL50 (IntAct/BioGRID) [PMID 26496610]; MRPL51 (BioGRID) [PMID 33961781]; MRPL52 (BioGRID) [PMID 33961781]; MRPL58 (IntAct/BioGRID) [PMID 20186120]; MRPS18A (BioGRID) [PMID 33961781]; MRPS30 (BioGRID) [PMID 33961781]; MRRF (BioGRID) [PMID 32877691]; MSI1 (BioGRID) [PMID 33961781]; MTERF3 (IntAct/BioGRID) [PMID 28892042, 33961781]; MTERF4 (IntAct) [PMID 28892042].
YARS2 interacts with MTFMT (BioGRID) [PMID 33961781]; MTG2 (IntAct/BioGRID) [PMID 28892042, 32877691, 33961781]; MTHFD1L (BioGRID) [PMID 33961781]; MTIF2 (BioGRID) [PMID 32877691, 33961781]; MTO1 (BioGRID) [PMID 33961781]; MTPAP (BioGRID) [PMID 33961781]; MYC (BioGRID) [PMID 36424410]; NARS2 (BioGRID) [PMID 33961781]; NDUFAB1 (IntAct) [PMID 28892042]; NGRN (BioGRID) [PMID 33961781]; NOA1 (IntAct) [PMID 28892042]; NR2F6 (BioGRID) [PMID 33961781]; NSUN4 (IntAct/BioGRID) [PMID 28892042, 33961781]; NT5DC3 (BioGRID) [PMID 33961781]; NUP42 (BioGRID) [PMID 33961781]; NXF1 (IntAct/BioGRID) [PMID 28514442, 33961781]; OFD1 (IntAct/BioGRID) [PMID 26638075]; OGDH (IntAct) [PMID 28892042]; OGDHL (BioGRID) [PMID 33961781]; OXCT1 (BioGRID) [PMID 31536960]; PARS2 (BioGRID) [PMID 33961781]; PC (BioGRID) [PMID 33961781]; PCCA (BioGRID) [PMID 33961781]; PCCB (BioGRID) [PMID 33961781]; PCYOX1 (BioGRID) [PMID 33961781].
YARS2 interacts with PDHA1 (IntAct/BioGRID) [PMID 28892042, 34079125]; PDHB (IntAct) [PMID 28892042]; PDK1 (IntAct/BioGRID) [PMID 28892042, 29568061]; PDK2 (IntAct) [PMID 28892042]; PDK3 (IntAct) [PMID 28892042]; PLEKHA4 (BioGRID) [PMID 31091453]; PNPT1 (BioGRID) [PMID 33961781]; POLG (BioGRID) [PMID 33961781]; POLRMT (IntAct/BioGRID) [PMID 28892042, 33961781]; PPOX (BioGRID) [PMID 33961781]; PREPL (BioGRID) [PMID 33961781]; PRKN (BioGRID) [PMID 35256949, 35509820]; PRNP (BioGRID) [PMID 36543142]; PRORP (BioGRID) [PMID 33961781]; PRR3 (BioGRID) [PMID 33961781]; PTCD1 (IntAct/BioGRID) [PMID 28892042, 33961781]; PUS1 (BioGRID) [PMID 33961781]; PVR (BioGRID) [PMID 33961781]; QRSL1 (BioGRID) [PMID 33961781]; RARS2 (BioGRID) [PMID 33961781]; RBM3 (IntAct/BioGRID) [PMID 28514442, 33961781]; RBM42 (IntAct/BioGRID) [PMID 28514442]; RBM47 (BioGRID) [PMID 33961781]; RBMS2 (BioGRID) [PMID 33961781]; RBMS3 (BioGRID) [PMID 33961781].
YARS2 interacts with RBMX (IntAct/BioGRID) [PMID 26186194, 28514442, 33961781]; RCC1L (BioGRID) [PMID 33961781]; RECQL4 (BioGRID) [PMID 29229926]; RHOA (BioGRID) [PMID 31871319]; RHOD (BioGRID) [PMID 31871319]; RHOF (BioGRID) [PMID 31871319]; RHOG (BioGRID) [PMID 31871319]; RHOH (BioGRID) [PMID 31871319]; RPUSD3 (IntAct/BioGRID) [PMID 28514442, 33961781]; RPUSD4 (BioGRID) [PMID 33961781]; RSAD1 (BioGRID) [PMID 33961781]; SARDH (BioGRID) [PMID 33961781]; SDR39U1 (BioGRID) [PMID 33961781]; SLIRP (IntAct) [PMID 28892042]; SNRNP70 (BioGRID) [PMID 29802200]; SPTB (BioGRID) [PMID 33961781]; SRSF3 (BioGRID) [PMID 33961781]; SSBP1 (BioGRID) [PMID 32877691]; SUCLA2 (BioGRID) [PMID 31536960]; SUCLG1 (BioGRID) [PMID 31536960]; SUPV3L1 (BioGRID) [PMID 33961781]; SYVN1 (BioGRID) [PMID 31056421]; TARS2 (BioGRID) [PMID 33961781]; TBRG4 (BioGRID) [PMID 32877691, 33961781]; TFB1M (IntAct) [PMID 28892042].
YARS2 interacts with TIPARP (BioGRID) [PMID 35439318]; TMEM184A (IntAct/BioGRID) [PMID 28514442, 33961781]; TMLHE (BioGRID) [PMID 33961781]; TRAP1 (BioGRID) [PMID 34079125]; TRIM67 (BioGRID) [PMID 36215168]; TRMT61B (IntAct/BioGRID) [PMID 29568061]; TRUB2 (IntAct/BioGRID) [PMID 26186194, 28514442, 32877691, 33961781]; TSFM (BioGRID) [PMID 32877691, 33961781]; UBC (BioGRID) [PMID 28190767]; UBXN6 (BioGRID) [PMID 33961781]; UQCC1 (IntAct/BioGRID) [PMID 28514442]; UQCC2 (IntAct/BioGRID) [PMID 28514442]; UQCRFS1 (BioGRID) [PMID 33961781]; USP49 (IntAct/BioGRID) [PMID 19615732]; VARS2 (BioGRID) [PMID 33961781]; VWA8 (BioGRID) [PMID 33961781]; YARS1 (BioGRID) [PMID 26344197]; YBX1 (IntAct) [PMID 28892042]; YBX2 (BioGRID) [PMID 33961781]; ZC3H3 (IntAct/BioGRID) [PMID 26186194, 28514442, 33961781]; ZNF324B (IntAct/BioGRID) [PMID 28514442, 33961781]; ZNF346 (BioGRID) [PMID 33961781].